Kinase: CHEK2 (checkpoint kinase 2)
Species: Homo sapiens
Database: KEA3, GTEx.coexp library
Content: genes co-expressed with the kinase across GTEx samples

Co-expressed genes (300):
GAR1, TICRR, MASTL, RFT1, EXOSC9, ZWINT, POLH, RAD51AP1, DTL, ATAD5, C5orf34, DTYMK, SLC16A1-AS1, HERC4, TONSL, PIF1, TK1, CENPM, SLC25A43, PI4K2B, FANCB, ESCO2, DEPDC1, RACGAP1, TPX2,
YARS2, AURKB, G3BP1, TP53, MCM3, PVT1, HASPIN, PAICS, RUMY1, CDT1, SLFN12, MIS18A, APEX2, MCM2, RFC5, NIPA2, SPC24, RPS2, UMPS, DARS2, NIP7, CDK4, SHCBP1, SNRPF, CEP128,
ALG10B, SHMT2, KIF20A, RRM2, BAX, GART, NUP205, CKS1B, IGF2BP3, MCM6, EIF4A1, LDAH, BIRC5, FBXO5, CBX3, MGAT2, UBE2Z, AK2, PTBP1, NUP37, TMSB10, TAF1B, WDR36, PCNA, TFDP1,
IFI16, WDR4, FAM111A-DT, PTBP3, ASPM, RAD51, RNPEP, SKA3, P3H1, ADPGK, POLE2, NRAS, HNRNPF, RPSA, SNORA62, MAD2L1, APOBEC3F, NPM1, RPLP0, TMA16, PFAS, WDHD1, HOXA1, CENPE, BUB3,
PLK1, CENPI, AMMECR1, MAGOHB, SMC2, SNRNP40, HMGB2, PRC1, ANXA2, RFC4, IKBIP, CEP152, FOXM1, ZNF215, SKA1, TYMS, PRPF40A, MKI67, MRE11, HAUS1, IQGAP3, HJURP, TMX1, ADAM10, E2F7,
PPIH, KIFC1, EXOSC8, TAF1A, POLQ, ZNF695, KIF18B, SNRPB, CDC6, INTS4, ALG6, HMGA1, GINS4, RARS1, LDHA, DCLRE1C, FBL, DGUOK-AS1, MTAP, TOP2A, TUBB, LMNB1, KIF20B, NFKB1, KIF4A,
HELLS, SAAL1, ZNF724, KIF14, DLGAP5, CENPO, CENPL, SNRPA, FCRLB, RMI2, CDK1, BTN2A3P, MTFR2, LMNB2, TIMELESS, WDR76, POP1, ORC1, CENPF, AQR, MIS18BP1, OSTC, RUVBL1, CAPZA1, STIL,
DHX15, CCNA2, TRA2B, GINS2, NDC1, KIF23, NDC80, RPL22L1, BRIP1, HNRNPC, NCAPG, RUMY2, RNASEH2A, CHEK1, RPL13AP20, TTF2, REST, ZCCHC7, SGO1, NCAPD2, PIMREG, UBE2C, XRCC5, KIF18A, IGF2BP2,
NOL8, CDCA7, MCM10, CAD, CLSPN, ZC3HAV1L, DDIAS, RAD18, KNTC1, CKAP2L, HMMR, NCAPG2, COPB1, TCF19, PUM3, SMARCAL1, MYBL2, RUMY4, C4orf46, PRIM1, ZNF217, PRKDC, NOC3L, RFC3, CDK12,
PSME1, FAS, ARPC5, ARHGAP19, LNCTAM34A, XRCC2, SPC25, SKP2, NEIL3, QTRT2, DEPDC1B, CEP55, GNAI3, APOBEC3C, FIRRM, CCNB1, SMC4, EME1, ECT2, BCL2L12, ALG10, LSM8, SLC10A7, CENPK, NPM3,
MND1, FDXACB1, ACTR3, CENPA, PCLAF, DUSP11, BORA, KIF11, ITGA4, SNRPE, GTSE1, PRR11, MELK, RCC1, SNHG3, NECAP2, DCAF13, ACTL6A, SLX4IP, NUP50, MCM5, ARHGAP11A, POLD1, CENPW, SF3B3,
CKS2, ERCC6L, MMS22L, CLIC1, RAD54B, EXOSC3, MCUB, TMPO, CDC20, FAM111B, MITD1, BRCA2, ZNF813, HEATR1, ACTG1, NUSAP1, SNORA73B, CDCA8, SERPINB9, CIP2A, NCAPH, EXO1, MOB1A, EIF4A3, ASCC3
